Organism: Homo sapiens
Source: ChEA3 tissue library, lung
Content: genes co-expressed with the factor in samples of this tissue

Co-expressed genes (300):
ZNF460, SCFD1, ERCC6L2, AL109923.1, SERPINB4, LTN1, ZMYM1, LCORL, HMGB1P14, ZNF417, MRPS30, RLIM, ZNF451, CLPB, AC097721.1, ZNF134, POMK, ZNF627, AC010240.2, PLLP, KLHL11, RP11-347H15.3, MTRNR2L8, RIF1, ZBED6,
RANBP2, KRTDAP, FASTKD1, FASTKD2, USP45, LIN7C, INVS, KB-1562D12.3, ERCC8, POLR3C, MFAP3, CEP350, RELL1, MCEE, GUSBP1, PMS2P3, MTERF3, ZNF12, ANAPC10, PCID2, RBAK, MTRNR2L6, WRN, TASOR2, COPB1,
RIOK2, MTCO1P18, AK3P3, RP11-541M12.3, WDR36, MYNN, RP11-63K6.1, HSPA14, MATN1, RIOK1, BIRC6, MRPL19, ALG6, ZNF678, ZCCHC7, UBA6, CYCSP51, AC083863.5, RP11-5N19.3, EDRF1, RPS6KC1, ZNF92, UCHL3, EI24P2, MTRNR2L12,
RP11-758I14.3, ZNF407, RPL6P12, DCAF13, ZNF398, CRYBG3, H2AC20, ARK2N, FAM185A, DMXL1, ZZZ3, RPS24P17, CREB1, CRNKL1, MTERF1, COPB2, TGDS, ATR, CIBAR1, SMG1P6, NUDCD1, SP3, RP11-342F17.1, RPL18AP15, RIMBP3C,
TDP1, ZNF596, TAF1B, ZNF543, RPL5P11, TRAF6, ZSCAN26, ORC5, MGA, VCPIP1, PLCG2, ATG4AP1, LMBR1, ZNF484, MED8, CALM2P3, BZW2, PA2G4P4, PSMC2, MTRNR2L1, PPEF2, RTTN, C2orf42, RNF113A, C3orf38,
VWDE, RP11-111K18.1, PRIM2, PSMD12, NCBP1, RNF169, AC068491.3, ZNF443, SACS, GS1-114I9.3, LINC01347, DUXAP8, NRSN1, GPATCH2L, RP11-508N12.3, SPICE1, ZBTB1, TSNAX-DISC1, UTP18, ZNF772, PARG, PUM3, RP4-725G10.4, ZNF699, GPR180,
NANP, NOTCH2NLA, QRSL1P1, SAAL1, FBXO30, CIMIP2C, ZNF878, DNAJC13, TYW1, RPL7P8, SRFBP1, ZNF614, RP11-73B2.6, ASAH2B, NGDN, ZNF280C, FAT1, RP11-477G18.2, COG5, RP9P, TAOK1, XPO4, PWP1, SERGEF, ZNF8-ERVK3-1,
TMTC3, H1-2, HIF1A, NIFK, FNIP1, AC005042.2, STAG1, ZNF174, ACTR8, ZSCAN16, RP11-812I20.2, RPF2, TP53RK, SAA2-SAA4, AC092835.2, SLC4A7, POLR1F, SYNJ2BP-COX16, C18ORF21, KRT18P31, RPL23AP65, KRT8P51, RRN3P2, NOL10, TAS2R64P,
MKLN1, SMG1P4, LIPT2, UTP15, ZNF586, TGS1, AC005086.3, CRYBA2, ENTPD7, SMG1P1, EEF2KMT, BIVM-ERCC5, BMS1P4, NSFP1, COX7BP1, RP11-98J23.2, METTL15P1, ZFX, RP11-371E8.4, TTC36, CSNK1A1, ZNF510, LRIF1, HMGB3P22, TXNDC9,
RP4-814D15.2, EEF1AKMT2, ZNF613, SNX13, ZNF138, POLR2B, KNSTRN, PTP4A1P7, HEATR1, CTD-2583A14.10, ZSCAN12, RLIG1, RP11-204M4.2, ZNF547, NUP54, BMS1P2, ZNF845, PGM3, RP11-366M4.11, FERP1, EEF1E1, CUL1, PSMD14, SLC35F2, NDUFAF7,
L3HYPDH, ERI1, RP11-168A11.4, GTF3C3, PINX1, ASCC3, RPL5P3, H3C4, RIC1, NIF3L1, NFXL1, ZNF254, PSMG1, TEX12, PRDX3P4, TIMM23, GTF2H2C, RP11-315D13.1, MSH3, RP3-461F17.3, PSMC4, ZBTB35, CENPN, SCAF8, CSNK1G3,
PPIL4, MNAT1, UTP11, TRIP12, APC, ARL4A, LRRC37A15P, ZNF236, NCK1, ATPSCKMT, EIF3M, ALMS1, NBEAL1, FIGNL1, RP11-767L7.2, OR7D4, ZNF600, EEF1A1P25, ZBTB11, ZNF782, KDM5A, MED13, RP11-313P13.4, TPST1, RAB3GAP2

Transcription factor: ZNF805 (zinc finger protein 805)
